# autosomal dominant Emery-Dreifuss muscular dystrophy 4

Organism: Homo sapiens
Source: Rat Genome Database disease ontology annotations
Evidence codes: IAGP association of genotype and phenotype; ISS sequence or structural similarity

An Emery-Dreifuss muscular dystrophy that has material basis in an autosomal dominant mutation of the SYNE1 gene on chromosome 6q25.2.

Genes annotated directly (2):
- TCOF1 (treacle ribosome biogenesis factor 1): IAGP from ClinVar PMID:25741868
- SYNE1 (spectrin repeat containing nuclear envelope protein 1): IAGP from ClinVar; IAGP from OMIM; IAGP from ClinVar PMID:16199547; 20 more

Identifier: DOID:0070249
Synonyms: EDMD4; Emery-Dreifuss muscular dystrophy 4; Emery-Dreifuss muscular dystrophy 4 with variable features
Parent terms: is a autosomal dominant disease; is a Emery-Dreifuss muscular dystrophy
